Flatulence
Homo sapiens, Harmonizome dataset DisGeNET Gene-Phenotype Associations

Link: https://www.disgenet.org/browser/0/1/0/C0016204
Set type: phenotype
Association: gene-phenotype associations curated from genetic association studies
Measurement: genetic association by data aggregation from genome-wide association and other genetic association studies

Genes (11):
- RYBP (RING1 and YY1 binding protein)
- CD40 (CD40 molecule)
- CEACAM5 (CEA cell adhesion molecule 5)
- AR (androgen receptor)
- IL6 (interleukin 6)
- SPNS1 (SPNS lysolipid transporter 1, lysophospholipid)
- ALB (albumin)
- CRP (C-reactive protein)
- FASTK (Fas activated serine/threonine kinase)
- NARS1 (asparaginyl-tRNA synthetase 1)
- FLVCR1 (FLVCR choline and heme transporter 1)
